Organism: Homo sapiens
Source: LncTarD

Positively regulated targets (1):
- EGFR (epidermal growth factor receptor): Colorectal cancer, cell proliferation(+);cell migration(+);apoptosis process(-); PMID 31824175

Regulator (lncRNA or gene): LINC00265 (long independently transcribed non-coding RNA 265)
